# DLX3 (distal-less homeobox 3)

Organism: Homo sapiens
Source: ChEA3 tissue library, all tissues
Content: genes co-expressed with the factor in samples of this tissue

Co-expressed genes (300):
OVOL1, TFAP2C, CH507-9B2.2, DLX4, SP6, OR10AD1, NLRP2, VGLL1, IGHV3-48, ATP6V0A4, PGF, SLC12A3, IGLV3-19, MRGPRX1, GPR32, ERVV-2, GRHL1, CGB3, CGB8, ERVFRD-1, MSX2, ATG9B, DNMT3L, JUP, LYPD3,
ZNF750, HIC2, RAB25, SCML2P1, TFCP2L1, TMPRSS13, FTLP14, ATP6V1B1, RP11-495P10.9, SPINT1, DNAJC15, CCNE1, TINCR, CTSV, ERVV-1, GCM1, GRHL2, PTGES, CGA, KRT18, PRSS8, LARGE2, ANXA8L1, TUFT1, NTF4,
CRYBG2, KLK8, EPN3, CCKBR, HAVCR1, CRB3, XAGE2, CPA6, ANGPT4, C6orf132, ESRP2, KLRG2, FOXI3, CSNK1A1P1, ALDH3B2, FMR1NB, DSP, HOXC13, CYCSP10, PERP, LRP2, GRAMD2A, GATA3, CGB5, RFPL4B,
TEAD3, F11R, TRAV30, STS, CLDN4, ANXA8, TRIM29, CNNM4, HSD17B1P1, DAG1, GPRC5A, CST6, SLC2A3, CDH1, SUSD2, KRT8, S100A13, CDC42BPG, SLC39A1, DLG5, SULT2B1, PKP3, SACK1H, KPLCE, KRT1,
NCCRP1, CERS3, PSAPL1, RP5-1142J19.2, ASPRV1, GRHL3, ARHGAP8, RPL21P106, PLA2G4F, SH2D4A, KRT3, IL34, IQANK1, RP11-544M22.13, BAG3, MUC15, AP1M2, PGAM1P7, RHOD, HR, SLC7A4, USP43, LORICRIN, LY6G6C, AVPI1,
WFDC5, ANXA9, KRT77, RBBP8NL, KRT19, KRTDAP, AC079776.4, KRT2, SLC7A2, SACK1D, LGALS7, DSC3, PROM2, PSORS1C2, FOLR1, DPRXP3, CDSN, CGB7, CELA1, ABCA12, PPP1R13L, ATP6V1C2, KLK5, SBSN, KRT27,
DMKN, SUN3, AADACL3, TCHH, PARD6B, PGLYRP3, SPINT2, VCX3A, LCE2B, FOXN1, TMEM79, XG, NECTIN4, PRSS22, SPRR4, NECTIN1, RALBP1, KRT10, A4GALT, TFAP2A, RHOV, DSG1, RP11-206P5.2, KRT71, STARD10,
KRT25, AWAT2, CTC-260E6.12, KRT79, CAPNS2, TACSTD2, SPINK5, RP11-341D18.2, PKP1, ALOXE3, LCE1C, FLG2, LGALS7B, MYBL2, TSPAN15, SACK1G, KRT12, CALML5, SMARCD2, TEAD4, XAGE3, HSPB1, KLK7, LAD1, EVPL,
SLC3A2, KLK6, SSX4, SSX4B, TRIM53CP, NHSL3, HOXC10, RP11-686G8.1, PRDX1, ELOVL3, LCE2C, GJB6, DSC1, KRT80, PSMA7, KRT85, TRIM49D1, FXYD4, WWC1, DCD, VTCN1, RP11-113K21.1, SERPINA12, GALNT6, GATA2,
YBX2, RP11-432M8.8, PHB1, EPS8L1, FRG2B, TMEM139, ADRM1, PPL, CKMT1A, RP11-831F12.3, CTB-159G17.4, VPS37C, GJB2, PRR9, ESRP1, SSU72L6, S100A16, DGAT2L6, MDH2, CDH3, TRIM43, CNOT12, SAPCD2, TRPS1, KRTAP1-1,
SMPDL3A, RP11-366M4.19, P2RY6, EMP2, SLC5A6, SSH3, TRIM49D2, DVL3, ZFP42, SDC1, PPIA, SLC27A4, KRTAP9-3, RP11-432M8.11, LCE2D, TJP3, BPIFC, ALOX12B, FRG2C, RPL8, SSU72L4, KAT14, VSIG8, SOX15, TRIM49C,
BTBD18, KRT33B, IGSF3, PI4KAP2, KRTAP4-7, CLDN3, C11orf52, CCT6P4, TRIM43B, NHERF1, EFHD1, KRT14, ST14, ADAM15, PAPOLA, KRT35, TRIM51BP, CYB561, RIPK4, IL36RN, SFN, TBC1D3H, S100A10, SDC4, NUTF2P2
